PMC3077922__F3
Homo sapiens, Harmonizome dataset PFOCR Pathway Figure Associations 2023

Gene expression changes in response to zebularine therapy in vivo (Pathway Figure Optical Character Recognition, )

Study: PMC3077922
Link: https://pfocr.wikipathways.org/figures/PMC3077922__F3.html
Set type: pathway

Genes (29):
ANXA4 CAPN2 CASP2 CASP9 CAST CEPT1 CTNNA1 FANCI HNRNPH1 IMPACT LSM1 LSM3 MGST3 MYC NCBP1 PCGF2 PHB2 PHLDA1 PTMA RPL29 RPN2 SIN3B SRPK2 TMEM126A TOP1
TRIP12 TYMS UXT XRN2
